Organism: Homo sapiens
Source: Harmonizome dataset ENCODE Transcription Factor Binding Site Profiles (part 1 of 2)
Set type: transcription factor binding site profile
Association: gene-transcription factor binding site profile associations by binding of transcription factor near transcription start site of gene in cell line
Measurement: transcription factor DNA-binding by ChIP-seq

Genes (5727):
SLC25A10 MRPL23 DUSP11 CIB1 ABCA15P FAM138D SRSF4 MIR638 ALKBH2 RBM24 KLF2 TIGD3 LAMC1 TMEM255A SNAI2 AGAP3 FBXO15 SOX12 TNNT2 YLPM1 HPX QTRT1 RAB23 NOG PCSK5
GINM1 AK9 SERTAD3 LOC100133286 CCNA2 ZNF554 VTI1B LIPA TAMM41 MAPK3 RNF217-AS1 CSDE1 KRTAP5-2 ZNF140 IFNW1 NOD1 TMEM50B NCR2 RUFY2 FUBP1 CBLN1 TPT1 RXRA SMIM12 ZNF543
HCG18 SEMA4C CYP51A1 LYPD1 LSM4 TMEM170A PLD5 AFMID CREB3L4 PTK6 POPDC1 BEND3 PSRC1 KIT THADA MIR4678 ZNF785 PIGP MIR4520-1 PSD3 PLEKHA7 ENKD1 GPM6B ANKRD18DP ZBTB26
FYTTD1 KPNA6 F2RL1 CLUHP3 UBL7 TAF10 NQO2 PAIP1 E2F3 INKA2 LBX1 PITPNB SDHAF3 DNAH7 METTL2A IER3 DCAF5 TOR1AIP1 TBL2 MYOG RWDD1 GALNT13 RAB32 MIR1182 PCDHGA7
MIR4724 DACT3 DDX47 EMX2OS CAMLG LPCAT3 VTRNA1-1 VEZT ROR1 HNRNPL ZSCAN21 MARVELD2 GRN CLPB JUN AMZ1 PIP5K1C XRCC5 DDX11L10 SLC22A17 SNAR-G1 KCNV1 SLC36A1 BDH2 CLSTN2
RSKR GDF6 DENND6B TRIM45 LINC00235 ZNF638 ENOSF1 SLC44A3 H2BC8 BPGM ZNF560 GRPR SERPINA7 CTHRC1 TEDC1 GPR37 LRP4 ZDHHC6 ARV1 NABP2 GNAI1 PSMG3 EARS2 EZR POPDC1-AS1
SFN PLCL1 RSPH3 SNORA70 LGR5 EGR3 GPATCH4 IL27 ASB6 LOC100507194 EPN3 KDELR3 YPEL2 SLC26A4 PPIH CRABP2 IRAK1BP1 POLR2J3 MYCNOS KCTD18 PPFIBP2 CFAP69 GMPPA LINC00229 C1RL
SLC9A4 FEM1B NDUFAF4 NRTN SPIDR RNF139 LPA SUN5 NETO2 CHPT1 OR51M1 PRPSAP1 DAPK1 ZNF503 SOCS3 ADRA1D RASD2 LAPTM4B SH3GLB2 SRGAP1 UTP11 SOFU1 GADD45B RORC MYC
NCALD DKK1 UBE2O STX4 MIR4739 MPLKIP POU2F2 ZNF449 HBEGF TENT5A EGFLAM ZNF594 POMK C6orf120 HS3ST3B1 INHBE SDF4 MAX NRGN EGFEM1P CMPK2 CDKN2A RPP30 IL19 MTRES1
PHF5A SLC52A3 VPS35L BTBD18 MAF DYRK3 GABRA5 SOX9 RNU4ATAC TMEM31 FLT3LG SPNS1 FBXL14 ALG5 NR2C1 CD160 TLN1 DOCK6 TAGAP NT5C1A KCNH4 MTDH KLHL9 SLAIN2 VSTM2B
VAMP4 CIZ1 SVIP LOC100505549 EIF3G ALG10 AQP6 CASTOR1 CCDC32 RIN1 AFP CCL16 H1-10 NMB LINC00240 VGLL3 PELO CFAP299 PAWR USP53 PABPC4 ELL GRIN2A JMJD6 SLC25A45
MBD3 COX20 THAP2 TSHR EHMT1 PGAP4 COMMD7 NSG2 ZFP36L1 PCDHB9 SLC7A7 APAF1 PRMT7 CFL1 SPSB4 TMEM208 GRK2 SPEF1 MDM2 TRAPPC2L ARHGAP19 ZNF697 PSG2 RBMS3 SERPINE2
MND1 ZNF862 ALG10B PPME1 APOBEC3F AAMDC PRMT1 NECTIN2 WRNIP1 ITGA4 CEACAM6 TIGD6 PCP4 TMEM185B GEMIN7 GCG OXLD1 LATS1 NDUFB6 GRIA4 ITGA1 BOLA3 SCARNA20 PIR TMEM74B
ACOT12 PLCL2 MIR3130-1 GALNT11 PIGF NTS MIR548W LINC01550 GATAD1 OPN5 PRKCQ MIR4686 B3GALT6 FITM2 WDR3 SLC35E2B CCDC71L CALR S100A3 ONECUT3 OLFML2A NID1 TBX1 NCAPD2 GPRC5A
LOC100505478 CDC7 FIGLA WFDC6 CYC1 PINK1 THOC5 GOPC YARS2 LINC01551 FRG1BP CALB2 SLITRK2 MGC12916 HPCA SPAG9 KMT5C ZNF354A CNNM4 ASF1B ZNF788P RTL9 ALKBH6 GFI1 CENPS
TWF2 BRWD3 PELI1 LIPT1 NDUFB10 ADPRM SNAR-G2 GALE DENND4A DUSP13B CABLES2 SLC9C1 PRUNE1 MIR3613 TIPARP SLC4A9 IVNS1ABP SCAF8 ZFAS1 KLF14 RBM38 BAIAP2L1 RRAGD PLK1 PPP2R5A
PSMA1 RYR2 CTSA AXIN1 SUN1 CRB2 ANKRD36B ABCB10 MIR3529 TBX21 GPR3 STPG2 UPK2 MYRF DAAM2 EME2 MORN3 TMEM179B NRP1 KIF26B ZDHHC1 NMT2 C1QBP CCDC137 NHERF1
UCHL3 PRND CNOT6L EYA1 NFKBIL1 SLC6A8 STK3 REEP4 ABHD14A PYGB MIR4709 MIR155HG PLAGL1 PIGN ACVR1 COL9A2 MIR532 WNT9A UQCC2 SLC38A10 CDK2AP1 C3orf18 ZFP64 UBALD1 ANKRD53
REEP5 MIR3609 SULF2 F11R ADAT1 SLC2A4 CDS2 TMEM105 ADSS1 C11orf86 DCAF12 RGL2 SLC2A11 KCNJ8 TMBIM6 BLOC1S3 DAB1 ACBD5 IQCN TTLL3 DAPK2 SLC61A1 E2F1 GDF15 DPY19L1
SLC25A48 MORF4L2 SAE1 BTG1 SRRM4 SVIL BCL6B CHEK2 TSLIG3C SETD2 SNORD42A RABIF ELOVL5 UTP6 POLR3G ABCA17P DESI1 LANCL3 ARMC5 LOC100130950 FRMD4B KCNB1 PCDHA11 CR2 ITGB8
TRMO SDHAP3 LINC00226 NFATC3 MIR484 GPC6 LOC100192426 TLCD4-RWDD3 PRR5 GYS1 PCDHB6 PARP16 KATNBL1 ABITRAM TTC5 WDR90 SCRN2 ZFP91-CNTF SEMA6B PLEKHG7 TPH2 THBD YAF2 CDKL4 IRGQ
YWHAG CHST12 GNPTAB HADHA COBLL1 LKAAEAR1 DRC8 ZNF607 ATP6V1A ZGPAT ERP29 SPATA17 DUSP16 SIM1 NECAP2 HNRNPUL1 NLE1 ADGRE2 PIGW KATNB1 ADPRS BDNF ADGRG6 PLCB2 HPCAL1
COCH PLK2 CARHSP1 SYMPK PNPLA4 SLC35F1 TYW2 GLTPD2 MYOCD CST9 SETD7 TBC1D14 ANKRD20A8P ZNF7 PTRHD1 MTF1 LOC284632 ELFN2 SPATA6L NRARP ZMYM2 CCDC163 BLM PFDN2 PALM3
ROM1 SATB2 CISH DAD1 TMEM123 LIN9 RHOG MIR3158-1 MORN4 ILF3 DENND4B RBBP5 MIR3907 C15orf40 CYP3A7 CYGB HDAC2 DDAH1 TMEM200C DALRD3 PRSS48 CALCB RPP40 DESI2 PAX9
MAPK1 MT1IP MLLT10P1 LGI4 FOXD2 PABPC1L CBL MARCHF2 MS4A6E TBC1D4 MYO1B ELP6 SAXO5 ABHD5 QPCTL INTS14 PTP4A1 TMC4 HCG4 NME1 RIPOR3 PRAF2 MEIOC NUDCD2 SCARA5
MIR4683 ARPP19 TMEM158 RAN GUCY1B1 RWDD3 FERMT2 CBX2 SERTAD1 PALM2AKAP2 PTPRCAP RASIP1 SLC5A5 TOMM5 SH2D4A RBM3 ITGA3 FBXL9P SCNN1G CPNE4 CREBZF ASPHD1 CLSTN3 MIR125B1 MIR3939
NWD2 GPATCH2 IRAK2 TUT7 SNX29P1 ST6GAL1 HERC5 DMRT3 NMUR1 DCTN6 CARINH FBXW5 TSPAN33 YBEY ELFN1 TRIM41 GFOD1 KCNK5 COX15 LAMC3 SPP1 RPL39L EIF5B CDK11B RPAP3
RRAGB NAT10 SLC39A8 CHCHD10 BLTP2 EXD1 TRIM46 MBD5 ATRNL1 FLNA PGGT1B DRC2 FOSB MIR124-3 ROBO2 PPP6R2 MSI1 EXPH5 SDC2 HSD17B6 MTOR RANGAP1 BBS10 MYORG TPGS2
BCAM SEC14L1 DDX18 EHBP1L1 CUL5 OTUD3 AMPD3 ZEB1-AS1 FSIP2 ZGRF1 RND3 ANKRD20A3P SYS1 LRRC10B SLC9A5 THRAP3 GCLM RINL KRABD5 FAM47E-STBD1 TMEM242 MIR4513 PTGER1 TTC9B MRGPRG
ANKRD10 MIR126 SEPTIN6 MAP2K7 SMYD5 SNAPC4 CERS5 CDH23 CACNA2D2 THEM6 EXT2 GUSBP1 CT45A6 DYNLL1 SGF29 PCDHA5 HIBCH ANKRD19P PDGFC PRSS35 CYB561D1 STIM1 CST2 COL14A1 GRB14
MOB3B MDC1 GORASP2 IRS4 GEMIN4 VIM MIPEP HERC6 DIPK2A STK38L SEPTIN4 MIR3925 ANLN SCPEP1 XKR8 PLEKHA6 XPO5 SLC11A2 RFFL OSGIN1 HES3 CDKN2B-AS1 ABI1 PCDH15 KDF1
POLH MORN5 ABHD14A-ACY1 PPP1R14A SCN5A FGF19 LCE1F AIMP2 FOSL2 SMPD2 SLC38A1 SPRR1B WDR74 APOE B4GALT3 TIGD2 GABPB2 RPL36A-HNRNPH2 PISD TWF1 CYP26A1 VAV3 SMTN CCDC142 FAS-AS1
SPAG1 AQR USP27X KCND1 ZBED5 MPPED2 TELO2 MIX23 MIR614 PLOD2 RDH5 PEX1 UBTD2 BNC2 PPP1R3C ORC2 CDH13 DDX50 CFL1P1 SLC35B2 BRAT1 FAM193B GRIK4 UBE2Q1 SNORA71D
DOP1A ARID5A ZNF491 ST6GALNAC4 PTGER4 TRIM9 MOB3A SNTG1 DTL CDC25B SNHG20 SCRIB ODR4 KLC2 PHLDB1 GAA DLX3 H2AC8 HECTD1 FGF2 MARCHF3 CLDN23 MORF4L1 TRPC4AP DRC5
SLC30A1 ADISSP LMBR1 SRRT DOCK3 JADE2 MIR4436A CDC40 CMTM8 MYOM3 ZNF768 TSPAN15 LINC00486 NKD1 LOC150776 TWIST1 CNPPD1 YIF1B EIF2D RPP25L KCTD19 SNORD12C WT1-AS TMEM65 JMJD8
MIR330 SEMA5A COQ10A TRRAP SRPK3 SNAR-C4 GTF3A PRSS27 EYA4 MIR769 LMNB2 UBE3A NFKB2 NKAIN2 RAI1 EFCAB13 LHX2 LOC727710 ORAI1 MMGT1 SLC20A1 ZNF783 VPS13A LOC100507140 MLNR
PDCL3 CCR1 C8orf34 PARP14 UBE3D IRGM ADRM1 LAMA3 AGO2 ZMIZ1 APBB2 MIR4633 INVS PSMD8 ZC3H7A CCER1 MYO1D GTF2I CREB3L2 SP1 SGCE ASCL2 SNHG11 TIMM44 NEXN
NAA15 CCDC110 ARL2 COPS7B PXN GAPDH ODAD3 KLHL11 CRNDE NR6A1 USP4 DNPH1 EOMES ZNF548 MRPL4 SNORA71E MIR4500HG ZNF746 HMGXB3 CACYBP SFXN2 ARL8B EPHA5 SYS1-DBNDD2 BCL2
TRIOBP UNKL WNT11 AGFG1 EDN2 PIGL SPDEF KIFAP3 FAM53B TBCE FER GPRIN3 SGCZ ATXN7L1 TCEA2 TMCC1 DEF6 CAMK1D ATN1 TRIM29 CDH24 HTR7 C2CD5 CCDC184 RAD54L
CRYM HOXA4 GALNT2 DOCK8-AS1 MYO1H CADM1 NEK1 ZFC3H1 KCTD12 EPHA4 DPH7 PAXBP1 PDE11A OR4S1 GALNT10 CCS DET1 GLI1 XIRP1 PYGO2 PCDH18 COX11 SLC19A1 FOXA2 KCNMA1
SLFN12 APOBEC3B RFC2 NTF3 NUP210 TRPC4 MRPL17 MLF2 EPHB2 MIR3128 OTULIN KIF13A MAGED1 COL21A1 LOC728752 JAKMIP2 ZNF341 GPR156 D2HGDH CYB5R4 INSIG2 MIR3940 FAXC SLC46A1 PLK3
RNF216P1 TRPT1 ARFGAP2 NFATC4 CDC20B FAM66B PRPF6 RAB3A GADD45G TMEM102 C1R EIPR1 ZC3H13 PHLDA1 FUT8 NOXA1 PINX1 CLIP1 MTCH2 CCT2 LOC100505666 TCEAL1 H3C10 CYTH3 KRTAP5-10
MRPL34 MAFG-AS1 RASSF1 P2RY1 SLC16A2 ZNF559 HCRT ADAMTS19 KCNQ5 FBXO7 NEDD4 CORIN BRD8 COLEC12 RASGEF1C POLR2A AHSG ZNF436 SPART-AS1 LINC00612 NEURL1B DDOST STEAP3 PSTPIP2 PEX10
GDPD1 SLC25A5-AS1 NUCB1 CEP112 APOA1 PRPF18 IBA57 ARL6IP6 PHTF2 KCNK12 NOMO1 MST1 PSMD9 ADCK1 ABCC4 CDH22 APOA5 NOP10 CADPS2 HES4 LPGAT1 PIN1 LINGO1 GLOD5 PTPRM
EEF2 ALKBH3 MROH8 EEF1AKMT2 FUNDC1 TOMM40L NDE1 WNK1 SNAR-E FUCA2 VMA22 INSR HMGN2 UBE2R2 NUCKS1 HNRNPDL EPHB1 SRXN1 SEZ6L2 MED22 NHSL3 SOX15 ERP27 PJA2 ICA1L
ZFP14 ANKRD36 INTS1 DCUN1D4 AKR1B1 HSF2 TESC PSMB8 HIC1 ZNF814 OR7E91P PKIG WDR88 GUCY1A2 OS9 MAGEL2 ALDH1A2 SIRT4 PAGR1 EHD1 FRG1 RCOR3 MTMR9 RNF7 FOXM1
PDE4A DDIAS FZD7 MINAR1 ANP32E SLC6A15 IFI35 IKZF5 VWDE C16orf86 SGSM3 TMC5 CCL27 HIP1R HARBI1 GH1 MTMR6 STK39 PSMC4 SELL MIR4746 MIR7-2 BASP1-AS1 MRM1 BATF3
TGFA RAP1GAP TACR1 GFRA3 TERF2 NADK CORO7-PAM16 GRIN2D KIF20A KAAG1 CCDC148 B4GALNT1 EML6 AP1B1P1 ZC3H12C CCP110 XKR9 ITLN1 MICAL1 CHPF2 ZDHHC5 GALNT4 C1orf52 TP53RK TRPV2
PRPF40B RGMA DECR2 FOXA3 BAG3 CCDC88B SCN2A MIR1224 MIR17 MRPS12 MTMR4 TMPO NIFK SRSF9 MGRN1 BCL11A KRTCAP2 FADS1 PRLHR NRXN2 GALNT16 MYO18A LYPD6 LRATD2 MAN1C1
UNC45A LAMA2 SORL1 ACOT4 IGFBP5 LOC100506474 SNORA61 TMEM255B CCL8 TP53 FKBP4 CEP350 ALKBH8 RIGI GALT PSMB4 ACAD11 MATCAP2 DSEL IL9 TSPAN1 YKT6 TASOR2 AAA1 LOC389332
ISY1-RAB43 MOSMO CCDC9B ZFAND5 KCNT1 BRAP ALG13 INSIG1 MAPK1IP1L TEX26 SETD3 PURA NME2 PPIA KIF26A ZNF202 DOCK5 STOM ULK3 HMGCR CNIH1 OR4K2 PSMC3IP TTC28-AS1 PCDHB17P
LOC648987 C3orf49 NOB1 IPO13 RHOC PCDHGA2 PNMA8A TTYH2 TAF3 MRPL38 HSD3B7 AFF1 NIBAN2 INTS3 TSFM DUSP23 MAML2 POLR3K SORCS3 TCTN3 EDEM2 SHOC2 NR1H3 CEMIP2 FLJ45513
CTXN1 STAM2 PAX1 GUCY2EP HEBP2 STX16 PRSS22 ATAD1 ADAMTS8 TRABD2A NLGN3 MIR589 ZNF701 DKK2 CTRL SLC6A1 S100A1 KCNH8 SYT6 PDCD4 ORC1 POC1A BAMBI PDE5A EPHA6
BIRC2 SLC43A2 MIR636 SLC7A6OS SMCP FUCA1 H4C16 PCDHB10 P3H4 CENPS-CORT SF3A2 SAMD3 WWC1 GAREM2 SNRNP25 MIR646HG PDLIM7 RRAD SLC6A2 CCDC144CP CILP LYSMD3 GGA1 MORC2-AS1 TMEM256
ELAPOR1 NOL4 TBX3 MRPL46 LMBRD1 CGB1 RAD54B DAGLA SNX18 MIR4296 GDF5 C2CD4A HEXIM2 LINC01600 PYGL ATAD2 MORC4 SEC11C IL12A TEX261 MED23 ZNF684 MIR4740 CARM1 PES1
KIAA1328 LSM14A TMBIM1 RNPEPL1 SPATA2L MAFB UBE2G1 NEFL BDNF-AS IFI6 LPCAT4 GAB4 TOMM20L MYOZ3 WNT3A SDHA ARPC5 RPS6KA1 CENPN PPP6C CABP1 RAB1B NOTUM REPS1 KHDC1
SFRP4 STRIP2 C1RL-AS1 ALK CTSL TRPC7 CASKIN2 STK10 CCDC97 IKBKE MAN2C1 XPNPEP1 ANKRD2 PCTP AFG3L2 ORC6 BACC1 RPSA DSC3 OXR1 USP43 TP53BP1 APOO SRCIN1 CATSPER4
SERHL2 NDUFB7 LINC03103 RICTOR ANKRD63 SSTR5 GOLT1A METTL18 BMPR2 SNX15 AVPR1A UBR2 P4HA1 ARHGDIA ZNF280B GALNT12 ABHD14B DIAPH1 ERMP1 STYXL1 INO80C TMEM127 MPC1 AGBL3 STYK1
ARL3 NT5DC1 CDC37L1 CACNA1S SNORD4B PSG10P MIR4472-2 CNTN4 TBX10 CLTA PCGF5 SFTPA2 MYO19 PLRG1 TPBG JPH1 EFNA4 FUT2BP GRAMD1C C1orf220 GFM1 EFHD1 DDX23 LRRC37A3 COPS5
LMTK2 NFASC LENG1 PDGFRL CDON JAM2 LOC283335 GINS4 CNOT3 TANGO6 ZDHHC13 ATP6V1G2 H2AC20 TCERG1 SAXO2 LASP1 PAX5 PCDHGA4 RAB2B SART3 FABP5 SLC44A1 MIR3618 MAT2A COX14
ABLIM3 ADAM12 ARID2 UQCRB ZNF417 TEN1-CDK3 STXBP4 CFAP410 IL12B MYH7B ZNF142 BATF2 NTHL1 CENPF AZGP1P1 KRIT1 POLR3E PCDHA12 LRP11 KCTD6 PTPRK DEPDC1B MIR3913-1 LRIF1 MRPL58
BRF2 MAPRE1 EFR3B ZNF227 SNORA6 KCTD8 RPS14 FAM199X SHB XTBD1 TPD52 NSUN4 MIR202 GRID2 STC2 MKNK2 METTL25B FOXA1 TAFA4 DERL2 SLC25A51 STAU2 LTBP1 RPL3L ARSA
SFXN3 NLRP8 ANXA2P2 ASB8 ZNF664-RFLNA DDX20 UBXN1 STXBP3 CTU1 GPBP1L1 TMEM267 KRR1 EEIG2 SEPTIN7 MZT2A NR4A3 DHRS13 SNRPF ANKRD18A FDX1 DEF8 MIR2277 TP53I13 ZSWIM7 CCDC175
COPZ1 PELI3 TBC1D22A CAPNS1 DRC12 MIR4649 TFIP11 POLR1D FBXO4 TNNI2 RPL35 ZDHHC18 HNRNPH3 UBE2Q2P1 MYOF PUS7L LRP2 XXYLT1 IRF9 C19orf12 EPS15 CKB TAF7 POU2F1 IRX3
TIMM22 ITPKC CGRRF1 AHSA1 TMEM26 ANXA2R FXYD3 LINC00574 CLDN2 TAF12 MYO7A CYS1 STMP1 SLC1A4 FRS3 POLR1F NPNT UBE2D1 ZDHHC8BP WNT2B PPA1 HDAC10 KLRC4-KLRK1 NUDT15 ALAD
TTC33 THBS1 TMEM114 SERGEF MAFF MAP7 MAP3K10 TFEB TFAP4 TCAP RBM48 SRSF2 ATAD2B CCDC124 MIR425 QRICH1 C1QB AASDHPPT ZNF25 TMEM260 FGF7 RNASE7 SLC2A10 PRKCE KMT2E
ESCO1 GAS2L1 HRK PCDHA13 HADHB ADAMTSL5 AVIL RASA4CP MCM9 ORC4 NPAS2 TUBGCP4 COXFA4L2 RBCK1 BRI3BP DLL4 WFDC10A PPA2 GNAS TCN2 LOC100289561 ADAM23 MST1P2 CAMTA2 BICRAL
TIMCC COL26A1 P4HA2 UBC SIK1 SAMD5 ELF3 ARIH1 TNFAIP3 HTR1B SPAG6 IL17RB OMP FBXO41 ABCA1 CPSF1 LOC100130093 RFPL3 JAK2 WNT7A ARAF B3GAT2 PDZD4 FIBP STX10
MIRLET7A3 FAM171A2 OPN3 MIR548A2 WSCD2 NTPCR ELP1 NPPC MEGF8 MIR4761 OVCA2 SMCO4 ECE2 CEP162 ZBTB11 GDPD2 MAZ DIP2B TSPAN12 UBE2QL1 METTL24 WARS1 MRPS11 DCLRE1B ARHGAP11B
ARK2N SLC19A2 BLID MIR3199-2 SLC30A5 PTPN18 VPS45 IQCC LOC93622 FNDC5 ADRA2C UBE2G2 MAN2A2 THAP8 MED20 EPX HSD17B14 RGMB QRFP TMEM95 POLR2D SH3BGRL3 DIP2A IER2 MAP3K5
GTPBP4 ODAD4 ELL3 MAIP1 RPL26 ANKRD52 LNX2 MIR3198-2 REXO1 RPGR MIR1252 CCDC85B MIR193A CDC42EP4 CD55 ANTXR1 B4GALT7 AP1G2 MIR663A ARL15 ADAMTS20 HCN1 CILK1 ULBP3 HEATR3
UNC13D MIR3158-2 SLTM FIG4 CDK3 KHSRP SEMA3G SLC22A3 CYB561 AZI2 CLCN2 TUBB2A VSIR INPP1 TFE3 CHD1L ALOXE3 CEACAM5 SF3B4 BCL2L1 LOC646938 MECOM PIERCE1 UIMC1 LACTB
ZNF674 CLSTN1 MIR708 NAA80 EPB41L4A-AS1 PCDHGA6 ITPRIPL2 PPARD TXNL4A C1QL2 SDHD NCDN AMFR ZNF589 SPG11 ZNF266 PTPN13 MIR3155B FHOD1 SIGLECL1 ELAPOR2 AP1S2 FASTKD4 ZMYND19 PCDH17
GPN3 ITGBL1 CNTNAP1 TFAM PIM2 ZNF778 CXorf58 THAP11 RBM15 CCDC127 CCDC92 CMKLR1 H2AX SPRYD3 RPL36AL GPCPD1 BRD4 UTP3 COX7B ARB2A CASQ1 DYNC1LI2 PDE3B PPM1D CPED1
H4C4 H2BC21 MATK TMEM150C KBTBD3 FZD8 EIF4E HS3ST1 HM13 DVL1 ZBED3 RPL18A CSTF2 ZMYND10 CT55 NTSR1 IMP4 LOC642852 B3GALT4 TMX4 MRPS2 ATG101 MSH3 C1QTNF1 ARVCF
PCDHB4 SUOX COL1A2 GALNT18 GSTZ1 ERAP1 NUP43 ELOVL2 STEAP2 VIT SLC26A6 AIPL1 JAG2 CDC37 GARS1 TRIP10 ATP6V0CP3 GCFC2 SCML2 SEC13 ADCY4 ISG20L2 ETHE1 ARHGAP26 ARHGAP19-SLIT1
TRAM1 BNIP1 RMRP UBB TLR3 NEO1 FTSJ1 TYW3 SETD1A APBA3 DUSP28 COA6 GLRA1 NCCRP1 TLE3 FNBP1L HSPA2 SNX2 CAAP1 MTHFD1L MALL BHMT SLC26A5 SLC37A2 LOC284648
ZNF765 PSMG2 ZNRF1 FXR1 CRKL HTR1A SNORD60 ATP6V0B NCBP3 DNMT3A STK4 CNNM3 MIR22 PF4V1 NDUFAF6 RSAD1 ARHGEF16 POLR3B LSS TAS2R38 RNLS ERP44 FAM161A PTPN6 STPG1
EIF3J TTC19 CEBPB SHCBP1 CHRNA7 TMEM51 CCT3 BCL7C PCNA NTRK3 ALMS1 AZIN1 ENO1-AS1 VTI1A WRAP53 TNS1 LINC00160 NAE1 MPND KLHL18 KCNA2 CFLAR-AS1 LINC01011 ANKRD20A5P NOL4L
DGKD PDGFD P4HTM GFER SCAF4 POLR2H MRPL12 SYNJ2 TTC13 HIF1AN PRPF40A PPP1R42 CUX2 MIR4483 BEX5 MIR1260B IKBKB VWA2 NAA20 MIR188 PSMC5 EPHB3 CHST2 GRM8 GPD1
NECAB2 HNRNPU LINC00473 PCIF1 MIR770 FAM20A SNHG7 ARL2-SNX15 RRM2 NIT1 PRMT2IP GDAP1L1 DPAGT1 LURAP1L SLC35F3 CEP70 RAET1K MXD1 DHRS4-AS1 SCO2 LCN10 PCSK7 CAB39L NGDN IGSF11
LNPEP ART4 ACADSB TTC21B IL1RAP OR2A14 RPL32 BECN1 EFCAB10 TLCD1 PEAR1 SRP9 GOT2 MBTPS2 NHSL1-AS1 DGCR6 TM7SF3 VPS13C MIR101-1 CNPY3 RNF146 DENND1C SCARNA11 RGS6 ATL3
IQGAP2 TAF15 PMS2 IL20 GOLIM4 SNORA13 MYH10 MIR3124 SLFNL1 BMF MDGA1 SP5 CDC34 PPP1R37 C2orf81 CHRM1 TSEN34 HSD17B10 SSX5 TIMM13 MYO15B ASAP2 KLHDC9 KDM1A RBPJL
LOC256880 TSC2 CCDC87 VBP1 MS4A8 DMTN FAM133B ZFYVE9 POU4F1 PPP2CB MAP3K13 ZNF687 MYO9A MIR942 MIR4323 CXCR4 GATM C20orf96 RBM39 CD6 LOC554223 RTN3 MAP4K5 GHITM EPPIN
DRD1 SLC25A38 GPR68 KLF5 CXCL3 PEX7 BCL2L13 MIR4519 LAMC2 PLXNC1 FBXL19-AS1 SOCS2 ATP7B GLTP FLJ33534 TRIB2 IRX5 FAM234A SNAR-I HPD RPN2 WSCD1 SACK1D LOC100288181 LCTL
SNORD111B TMEM215 ZRANB2 WDR89 MAPK14 RGPD5 FADS6 ACAD10 UBXN4 NTRK1 PLEKHA3 HSP90AB1 C20orf203 NUDT16 ADIRF BICDL3P NEK4 KLHDC10 RFT1 WARS2 CBX6 SOST LRRC36 ACTL7B DPP8
PRPH SP8 CCNYL1 CHAC2 KIF9 HASPIN ADK FMNL3 KIF21A TOPBP1 SPEG PPM1H PIGZ PFDN4 DUSP1 PRMT5 KIF5A C1orf50 WFDC2 ZNF767P SLC22A8 ZNHIT2 CTBP2 CCDC43 FBXL8
TMEM256-PLSCR3 BOLA3-DT CRYBG1 MIR4319 FFAR3 SORCS2 TINCR SSNA1 FGFBP2 ZNF584 MPP2 HOXC4 SLIT3 RTN4RL1 SKA2 PRR16 HEXD CDC42SE1 PSMD11 ELOA LAMB2 PCDH1 PCDHA2 PLXDC1 DAZAP2
PGCKA1 CDC73 ZNF70 RAI14 ZNF541 FBXL21P ADD2 ZNF250 FMC1 LCOR PPIL4 TMEM230 SLC18A1 P2RX4 TRPC3 FGF13 DDX46 ZNF385D FYB2 GPR39 NONO ACSS2 PSTK SLC27A6 FHOD3
CTTNBP2NL HOOK2 NDUFB3 RAD51D MISO1 TAFA2 EPOR FAR1 PAPPA LOC81691 SEC24B LOC286189 TCF12 LRIG1 BLOC1S5-TXNDC5 MIR630 OCRL RALGPS2 ANTKMT PCSK6 ARMC12 TMBIM4 ZNF763 F5 MYO3A
MIR449A HACE1 MYBBP1A SNAR-H UTP25 SLC7A6 TTC3 TOR2A CEP120 ZNF611 PTPRU FBL MDP1 PLCE1 METTL8 WAPL ARHGAP40 IFIH1 IGF2BP1 PCDHB16 PNPLA7 TEN1 KCNC1 CEP95 SRSF10
LRRC75A SEC24B-AS1 LINC02908 H4C5 KIRREL3-AS3 ARRB1 PLEKHA8 CYP4V2 SGTA PCDHGB5 PPP1R3B H3-3B PLEKHA8P1 DPP3 ZNRF2 RASAL1 ULBP1 P3H1 FGF14-IT1 RETREG3 ABCC10 RBM19 ACTR1A ZNF780A NDUFB11
KRTAP10-4 TMEM63A ZHX2 FBXL17 EIF2B4 SLC37A4 PRDM9 KIAA0513 DNAAF10 ATMIN GGACT DBNDD1 GLUD2 EMC9 SPIN1 DPH2 IRS2 ZBTB16 LMBR1L CXCR5 NME1-NME2 MEOX2 ATP5MC2 SHISA2 HINT2
TRAF6 C1orf56 ABTB2 ZACN LOC440028 CCDC178 SMIM8 CYP1B1 HROB INTS15 PDZD9 STX2 RASGRP1 HHIP SGPP1 IFNL3 ITGA8 MDN1 TLCD3B POU2AF3 COL19A1 RHPN2 CASP8 NCOA3 MACROH2A2
ANGPTL5 MIR601 MFGE8 ISCU CELF5 LPIN1 SLC26A2 ZCCHC9 ALDH3A2 SYCE3 MYSM1 FYN ZMYM3 TMEM106C ATF1 NAXD RNF150 PNMT RPL36 ACTR1B RUSC2 SBDSP1 LRRC4 KCNE1 LINC00460
MANSC1 SERPIND1 PNOC LOC728084 MCF2L LOC100132891 DCXR ZNF540 ALOX15 PSMD1 FAM50B BHLHA9 RAB14 TNFRSF21 TH SCGB2A1 BRD7 ZNF761 MFSD11 PCDHGB1 MYH16 GRB2 MIR1238 ATG13 HLCS
SMS FBXO34 FDXACB1 STK32B GUSBP2 NFE2L2 PIK3CA HDAC7 EDN1 PRRT1 RAB24 PIP5K1B RAD9B SNORD36A ZC3H14 TSSC4 YJU2 STRA8 SMPD4 SLC25A17 SGO2 CBY2 MIR4488 DACT1 S100A4
LOC100130417 ZNF575 OC90 TFAP2C RAVER2 PTGS2 GMPS ARHGEF12 TGFB2 DNM2 DDAH2 PIGH COL5A1 CXXC1 GTF2F1 POLM RABEP2 ACVR1C HOXC6 POFUT3 WIPF2 HS3ST2 MAFG LINC00472 GH2
GATA6 NOM1 SDHC CAD HYOU1 CDK8 PRMT3 RP9P RND2 FBXO6 SNORD124 CYB5A LCE3A TIMP2 ZNF618 GPR55 MCTP1 SNORD139 VPS13D UQCRQ FAM8A1 CCL13 ZNF568 ADNP MIR615
PPP4R3B PERP RFPL2 FAF1 HNF1A-AS1 UBE2T NUDT5 MESP1 PTGR1 EGR1 TRIO LOC100130987 ABTB3 VPS36 MARCHF7 CDKN3 FBXW4 BRCA1 NPAT ZNF385A RFX6 SPOCK1 NADK2 MTNR1B ZNF580
RSL24D1 PSG4 WDR5 MBLAC2 BCAS4 GPR108 PGM2L1 IGF1R POMT2 THAP10 MIR200C TOP2A GJC1 IDH1 C18orf54 CTR9 TSC22D2 CD58 LRRN3 CREB5 PBXIP1 PCDHB15 SMPDL3B GDF1 CFAP90
SUGT1P3 TMEM192 LOC100132356 EPRS1 U2AF2 BIRC5 EXD3 PLEKHJ1 C9orf40 PRTFDC1 IL36R RETREG2 CCDC80 ZEB2 PRSS33 GNAT1 LOC440700 CA14 SNORD115-48 VASP MAN2A1 ZFYVE16 USP47 WNT9B ANKRD50
NANS GLIPR1L2 DPYSL5 TBC1D25 VSTM2L CCDC42 PUM2 RPL10L MRPL39 HSBP1L1 MAPK8IP3 TMCC3 ABCD4 CAPSL COG8 RIOK1 SH3KBP1 ATP5MC3 YBX2 WDR19 MIR4521 TNR GULP1 DTX4 KDELR1
SRRM3 MIR4253 ZSCAN20 EBF2 TLR5 PPP1R26 TMEM167B ATP8B2 GGTA1P ST3GAL5 MBD1 DUSP18 WIPF3 CIMAP3 YY1 POU6F1 ASNSD1 NDUFB9 IGFLR1 TMEM145 LRCH1 VAV2 ABCC5 SLFN11 CARS1
ATP6V1G1 MLLT11 INSYN2B RIC3 NDUFV3 EMILIN2 RNF123 PCNP L2HGDH SNAPC5 RTP3 BOD1 MCAM LSR SNORA17B R3HCC1 COXFA4L3 CAPN1 OCIAD2 MOXD1 IWS1 INTS8 LHPP MT1DP RPRM
WWOX MARK2 RTKN TPR ZNF772 PRAME SECISBP2L OLFML2B TLR10 DHX35 MIR9-1 LHX4 ING5 HNRNPLL POPDC3 CEACAM1 NKD2 SPTBN5 COL1A1 BICRA H2AZ2 KIF22 XYLB PREP MESP2
PHAX DSN1 HMMR RNU5D-1 LHFPL6 SUGT1 OIP5 HDDC3 MMP10 USP22 MIF4GD CCN3 TYRO3 SENP3 FRMD5 EGR4 CRLS1 CCDC38 PPDPF MYL6B NIP7 BCAP31 GAREM1 RCOR1 EMB
KCNG1 ESM1 LOC729970 NFKBIE ANO5 SNORA78 SEMA3E NR2F2 IRS1 PCDHGA1 RUSC1-AS1 SRSF8 MIR1915HG MIR4531 RTN4RL2 SLC16A12 ZNF833P ADAMTS7 USP25 KCNJ11 IMMP2L ENTPD6 EPDR1 SWAP70 DHFR
RNF207 LINC02210 NDUFA8 FRAT2 SLC29A1 GUSBP5 FAM171B ADAMTS5 LINC00482 MINDY2 ITPRID2 SNX17 CD164 SPHK2 CD24 TRIM8 SPECC1 OMA1 MIR4801 EXOSC8 CBS RASD1 ZBTB7C ANKRD39 RBM17
SPATA31E1 ITLN2 TIPRL ZNF212 MMP16 TMEM239 MRM3 HOXB5 CIART ZNF516 PDS5A TNNT3 RAD51L3-RFFL MUS81 VPS18 FAM225A ACHE TMCC2 TBCC CCNF LRIG3 MARCKS EIF1 CSPP1 POU2F3
ATP1B3 RAB11FIP3 MEX3C PLEKHG1 PALM RPS19 ZFP62 ARHGAP27 NLRX1 BOLL JAG1 CRACDL CISD3 N4BP2 PPP2R2A LOC644838 RELT CBLN2 ELOVL4 LANCL2 RCCD1 ESYT1 FHIP2A TMCO4 HINT1
KIF27 RUFY4 RNF187 ADCK5 SLC25A1 LOC100287042 KANK1 CKLF CIB2 ABCA2 GGNBP1 PLXDC2 FBXO43 HYAL3 ZBBX PLCD3 KCTD20 TRAPPC12 CSHL1 LAPTM4A MIR4757 AGTRAP ARHGEF2 CTIF GNA14
CRYZ NCOR2 NEK7 CPNE2 AXDND1 PIK3AP1 PATL1 PAFAH2 NOL7 IZUMO4 CRYBB2P1 USP48 FGF8 SLC35B1 CRIPT CAPN15 RRBP1 ACTA2 CLEC12B PCDHGB7 SSH2 KLHL22 F2R CLEC11A GGH
RNF39 PPIL1 PCDHB2 CHST13 KCNJ6 AGBL5 ACBD4 ATXN3 ROBO3 HCN3 NPFFR2 PRRC2C MADCAM1 RASGEF1A PARP1 MIR3185 REX1BD SNORA16A CCDC88C HMGCLL1 LACTB2 THEM4 BCO2 WASF1 RSPH6A
UTP23 ERF MED13 ACBD7 MIR23A SLC27A2 TRIM23 TMEM214 NFKBIA NSG1 NIPAL1 ABHD8 L3HYPDH ARHGEF39 TUBA1B ZNF383 ESX1 TSC22D3 U2AF1 IRX6 COQ6 NRCAM NAPA PEX5 SNAPIN

Gene set: CTCF_HEK293_hg19_2
